Gene set: C21orf91-OT1
Species: Homo sapiens
Database: Enrichr library lncHUB lncRNA Co-Expression
Set type: genes whose expression correlates most with the named gene across public RNA-seq samples
Resource: https://amp.pharm.mssm.edu/lnchub/

Genes (100):
ANKRD36C, SPDYE2B, BTBD18, WFDC13, USP17L15, BLID, ZNF81, SMG1, SPATA31G1, OR2AE1, FAM186A, ZNF235, ERV3-1, USP17L17, SFT2D2, NBPF19, KMT2E, ZSCAN20, MYSM1, ZNF805, CPLANE1, USP17L30, HIVEP1, OR2A2, USP17L29,
SPDYE2, ZNF551, WDPCP, TAS2R3, ALMS1, BIRC6, USP17L18, TASOR2, ASH1L, PRRC2C, AGO3, GJA9, ZNF519, ANKRD61, GPR52, VPS13B, PRR14L, NSD1, RBM15, RC3H1, C21orf91, KMT2C, DIP2C-AS1, DCLRE1C, ZNF527,
ACTR3C, NBPF26, USP17L26, ELOA3BP, ZNF460, OCLM, ELOA3DP, USP17L21, CEP350, USP17L11, ZNF451, SHPRH, USP17L19, CCDC7, ATAD2B, QSER1, OR1E2, SUMO4, SPDYE6, USP24, KPNA6, POU5F2, ZNF571, NOTCH2NLA, SPDYE16,
ATXN1, USP17L27, SPINT4, DOCK7, GDAP2, ZNF573, NEBL, USP17L20, USP17L12, USP17L13, ANKRD36B, CDR1, MACF1, USP17L24, ZNF407, OR2A14, ANKRD36, ZNF793, USP17L25, USP17L22, SPDYE5, DSPP, USP17L28, ZNF124, SPDYE1
